Organism: Danio rerio
Source: Gene Ontology annotations
Aspect: cellular component
Evidence codes: IBA biological aspect of ancestor; IMP mutant phenotype

Genes annotated directly (3):
- cox7a1 (cytochrome c oxidase subunit 7A1): part of, IBA
- cox7a2b (cytochrome c oxidase subunit 7A2b): part of, IBA
- stmp1 (short transmembrane mitochondrial protein 1): part of, IMP PMID:23073385; IBA

Further genes annotated to more specific terms (43):
ndufs7 sdhdb ndufa3 atp5f1e cox5bb cox8b mt-co3 sdha si:dkey-21c1.4 atp5mk ndufaf2 si:dkey-22n8.3 ndufs4 ndufa1 cox6c cox5ab atp5f1c mt-nd1 mt-nd2 uqcr10 sdhda mt-nd3 ndufv3 ndufs2 ndufc1
cox4i1l ndufb11 mt-nd5 si:ch211-226l4.6 atp5mf mt-co1 ndufab1b uqcrc2a mt-nd4 sdhc ndufs8b si:dkey-85n7.8 coxfa4b sdhb cox7a2l si:ch211-140m22.7 uqcrq cox8a

GO term: respiratory chain complex
Any protein complex that is part of a respiratory chain.
Identifier: GO:0098803
Synonyms: respirasome
Parent terms: is a protein-containing complex
Child terms with annotated genes: proton-transporting ATP synthase complex (7); respiratory chain complex I (16); respiratory chain complex II (succinate dehydrogenase) (5); respiratory chain complex III (3); respiratory chain complex IV (14)
